Organism: Homo sapiens
Source: Human Reference Atlas ASCT+B tables
Organ: allen brain
References: Siletti, Kimberly et al. 2022. "Transcriptomic diversity of cell types across the adult human brain." bioRxiv. https://doi.org/10.1101/2022.10.12.511898; https://doi.org/10.1101/2022.10.12.511898

Gene markers (2):
- COXFA4L2 (cytochrome c oxidase hypoxia associated subunit FA4L2)
- RERGL (RERG like)

Cell type: Per_21, allen brain
Located in: brain
